Organism: Mus musculus
Source: Mouse Genome Informatics, Mammalian Phenotype annotations of single-gene genotypes

Genes whose perturbation gives this phenotype (6):
- Cdh2 (cadherin 2): Cdh2<em1Obir>/Cdh2<em1Obir> PMID:34702855
- Gch1 (GTP cyclohydrolase 1): Gch1<em1Ypt>/Gch1<em1Ypt> PMID:30742839
- Gpr88 (G-protein coupled receptor 88): Gpr88<tm1.2Ics>/Gpr88<tm1.2Ics> PMID:26188600
- Lrtm2 (leucine-rich repeats and transmembrane domains 2): Lrtm2<tm1.1Jaru>/Lrtm2<tm1.1Jaru> PMID:35615067
- Pah (phenylalanine hydroxylase): Pah<em1Skym>/Pah<em1Skym> PMID:33790381
- Ppargc1a (peroxisome proliferative activated receptor, gamma, coactivator 1 alpha): Ppargc1a<tm1Dpk>/Ppargc1a<tm1Dpk> PMID:32439544

Phenotype: decreased nervous system dopamine level
reduced concentration of dopamine in the one or more tissues or fluids of the nervous system
Identifier: MP:0020875
Synonyms: reduced nervous system dopamine level
Parent terms: is a decreased dopamine level; is a abnormal nervous system dopamine level
